KIR3DL2 (Homo sapiens): relations recorded in curated interaction databases

KIR3DL2 interacts with ACVR2B (IntAct/BioGRID) [PMID 28514442]; ARB2A (IntAct/BioGRID) [PMID 28514442, 33961781]; ATRIP (IntAct/BioGRID) [PMID 28514442, 33961781]; CISD2 (IntAct/BioGRID) [PMID 28514442, 33961781]; FAM114A2 (IntAct/BioGRID) [PMID 28514442, 33961781]; FBXO38 (IntAct/BioGRID) [PMID 28514442, 33961781]; GLMN (IntAct/BioGRID) [PMID 28514442, 33961781]; HLA-A (IntAct/BioGRID) [PMID 8617928, 24018270]; HLA-B (IntAct) [PMID 24018270]; HLA-F (IntAct) [PMID 24018270, 27455421]; IVD (IntAct/BioGRID) [PMID 28514442, 33961781]; KCTD10 (IntAct/BioGRID) [PMID 28514442, 33961781]; LRP12 (IntAct/BioGRID) [PMID 28514442, 33961781]; METTL15 (IntAct/BioGRID) [PMID 28514442, 33961781]; PDLIM4 (IntAct/BioGRID) [PMID 28514442, 33961781]; PLXNA2 (IntAct/BioGRID) [PMID 28514442, 33961781]; SLC27A3 (IntAct/BioGRID) [PMID 28514442, 33961781]; ST7L (IntAct/BioGRID) [PMID 28514442, 33961781]; TMEM132A (IntAct/BioGRID) [PMID 28514442]; TMEM214 (IntAct/BioGRID) [PMID 28514442, 33961781]; TRIM13 (IntAct/BioGRID) [PMID 28514442, 33961781]; UFSP2 (IntAct/BioGRID) [PMID 28514442, 33961781].